Organism: Homo sapiens
Source: Harmonizome dataset JASPAR Predicted Transcription Factor Targets
Set type: transcription factor
Association: target gene-transcription factor associations predicted using known transcription factor binding site motifs
Measurement: association by computational motif search

Genes (35):
- TRIM40 (tripartite motif containing 40)
- RFLNB (refilin B)
- CYP21A2 (cytochrome P450 family 21 subfamily A member 2)
- LOC401242
- NEU1 (neuraminidase 1)
- TNXB (tenascin XB)
- REXO1L2P (REXO1 like 2, pseudogene)
- MIR3648-1 (microRNA 3648-1)
- PRRC2A (proline rich coiled-coil 2A)
- GPHRB (golgi pH regulator B)
- GTPBP6 (GTP binding protein 6)
- MIR3687-1
- HCP5 (HLA complex P5)
- RNF39 (ring finger protein 39)
- FLOT1 (flotillin 1)
- TCF19 (transcription factor 19)
- EHMT2 (euchromatic histone lysine methyltransferase 2)
- ZFP57 (ZFP57 zinc finger protein)
- BRD2 (bromodomain containing 2)
- FCGR1BP (Fc gamma receptor Ib, pseudogene)
- TNF (tumor necrosis factor)
- VARS1 (valyl-tRNA synthetase 1)
- HLA-E (major histocompatibility complex, class I, E)
- LSM2 (LSM2 homolog, U6 small nuclear RNA and mRNA degradation associated)
- ATP6V1G2-DDX39B (ATP6V1G2-DDX39B readthrough (NMD candidate))
- NBPF14 (NBPF member 14)
- MILR1 (mast cell immunoglobulin like receptor 1)
- REXO1L1P (REXO1 like 1, pseudogene)
- LINC00685 (long independently transcribed non-coding RNA 685)
- SLC25A26 (solute carrier family 25 member 26)
- GNL1 (G protein nucleolar 1)
- DDX39B (DExD-box helicase 39B)
- HCG26 (HLA complex group 26)
- WASHC2A (WASH complex subunit 2A)
- TRIM26 (tripartite motif containing 26)

Set: PAX6
paired box 6. This gene encodes paired box gene 6, one of many human homologs of the Drosophila melanogaster gene prd. In addition to the hallmark feature of this gene family, a conserved paired box domain, the encoded protein also contains a homeo box domain. Both domains are known to bind DNA and function as regulators of gene transcription. This gene is expressed in the developing nervous system, and in developing eyes. Mutations in this gene are known to cause ocular disorders such as aniridia and Peter's anomaly. Alternatively spliced transcript variants encoding multiple isoforms have been observed for this gene. [provided by RefSeq, May 2012] (NCBI Entrez Gene Database, 5080)
Link: http://www.ncbi.nlm.nih.gov/gene/5080
